# regulation of myoblast fusion (GO:1901739)

Organism: Drosophila melanogaster
Source: FlyEnrichr library GO Biological Process GeneRIF Predicted zscore
Set type: genes predicted for the term from their co-expression with genes already linked to it

Genes (57):
Ser, uif, kug, en, ed, Cirl, TBPH, disp, Psi, zip, Hem, Cip4, ttk, jub, hh, tara, mib1, sd, tkv, robo2, fz2, nkd, ft, grn, ihog,
bowl, hbs, sinu, Gli, Kdm2, Wnt5, drl, 18w, Nrg, shg, Cad99C, emc, ds, klar, dally, ec, Fas3, N, Inx2, mew, Sema2b, wnd, fj, alpha-Spec, Nrx-IV,
esn, mthl5, Ada2a, Src42A, EcR, Magi, Tollo
